osteoblast development
Gallus gallus, Gene Ontology annotations

The process whose specific outcome is the progression of an osteoblast over time, from its formation to the mature structure. Osteoblast development does not include the steps involved in committing a cranial neural crest cell or an osteoprogenitor cell to an osteoblast fate. An osteoblast is a cell that gives rise to bone.

Identifier: GO:0002076
Parent terms: is a cell development; part of osteoblast differentiation
Aspect: biological process
Evidence codes: IBA biological aspect of ancestor; IEA electronic annotation

Genes annotated directly (4):
- A0A8V0X5B8: involved in, IEA
- LIMD1 (LIM domains containing 1): involved in, IEA
- PTHLH (parathyroid hormone like hormone): involved in, IBA
- TNN (tenascin N): involved in, IEA
